# antithrombin III deficiency

Organism: Homo sapiens
Source: DISEASES (Jensen lab), knowledge channel; confidence from 1 to 5

A thrombophilia that is characterized by the tendency to form clots in the veins.

Genes annotated directly (1):
- SERPINC1 (serpin family C member 1): confidence 5, MedlinePlus

Identifier: DOID:3755
Synonyms: antithrombin 3 deficiencies; Antithrombin 3 Deficiency; ANTITHROMBIN DEFICIENCY; Antithrombin III Deficiencies; AT3D; AT III deficiency
Parent terms: is a autosomal dominant disease; is a autosomal recessive disease; is a thrombophilia; is a blood protein disease; is a Inherited Blood Coagulation Disease
